# tRNA-queuosine(34) beta-mannosyltransferase activity

Organism: Xenopus tropicalis
Source: Gene Ontology annotations
Aspect: molecular function
Evidence codes: IBA biological aspect of ancestor; IEA electronic annotation; ISS sequence or structural similarity

Catalysis of the reaction: GDP-alpha-D-mannose + queuosine34 in tRNA(Asp) = GDP + H+ + O-4''-alpha-D-mannosylqueuosine34 in tRNA(Asp).

Genes annotated directly (1):
- qtman (queuosine-tRNA mannosyltransferase): enables, IEA; ISS; IBA

Identifier: GO:0016438
Parent terms: is a mannosyltransferase activity; is a catalytic activity, acting on a tRNA
